Set: outer SZ in dorsolateral prefrontal cortex
Species: Homo sapiens
Database: Harmonizome dataset Allen Brain Atlas Prenatal Human Brain Tissue Gene Expression Profiles
Set type: tissue
Association: gene-tissue associations by differential expression of gene across tissues
Measurement: gene expression by microarray

High expression (1130):
KRTAP4-3 SLCO1C1 TCF7 ZNF266 ZNF439 BLTP3B ZNF544 TXNRD1 ATAD2 STK17A LIN52 ZFP41 PTPN7 LOC439933 TAS2R30 RTP5 CCAR1 SP3 FBXL3 CRIPT BRIP1 BIN3-IT1 SMNDC1 AKAIN1 PRAME
NEUROD4 RPL23AP64 WTAP MRS2 HGF FLJ36848 GGTLC1 TLX1NB PARPBP NAB1 RPL35 ZRANB1 AMOTL1 LOC401098 E2F7 PIF1 MRPL11 ITGAV KANSL3 DMRTB1 INSL4 GAS1 ZNF799 MYNN SPRED1
RBL1 ATF7 FOXN4 TEX46 VSX1 ZNF26 CHRDL1 CASQ1 C7orf33 ZNF510 PLEKHF2 FBXO30 OR4M1 PNN PDE6H FKBP8 GIN1 ZNF670 TEX36-AS1 CHRND PI4K2B DMRTA1 MYO6 PPP1R17 EPHB6
FIGNL1 LINC00593 CLMB SNAPC3 ABHD13 CLNK SRSF7 TNFSF13 UPP2 EOMES NEUROG1 BAZ2B PPP6C ZNF442 PIBF1 DARS2 C11orf58 GNG5 LOC728673 E2F3 OR2M7 RPL19 ZNF84 PGAP1 MGC72080
GDPD3 OR5D14 ZNF688 ZNF101 RBMX2 RGS8 FANCM TMSB15B UNC5D DNAJC3 PLAGL1 MOXD1 USP17L25 RPS24 RNF168 SLC34A3 KIR2DL1 TMX3 KRT16 MNX1 XKR5 WNT8B ATP7A MARF1 TKTL1
ZBTB20-AS1 YES1 ABRAXAS1 SAPCD2 BORA RPS6KB1 TEX9 ECT2 AFG2B KNL1 PRKAA1 NSMCE2 ZNF700 H1-5 CEP55 HAUS3 MMP25 ASF1A ITPRID1 KCNE1 PDE1C NEMF SMARCC1 MALT1 CNTFR-AS1
GTF2A1 ZNF140 RGS21 ZMYM1 ZNF571 ANK2 CENPE RPF1 WDFY1 EPC2 CCL19 DNASE2B TIPIN SRSF3 ZNF217 SNHG5 FHDC1 CEP57L1 REN ETAA1 CDKAL1 IYD RPL21 HOPX UBA2
FOXN3-AS2 HMMR SPHK1 MARCKS FOLH1 ZNF543 RBM39 FEM1C NPM1 LOC284926 NRG1 RLBP1 RNF139 TCIM ZNF627 SEC22B UBTFL1 BUB1 IGFBPL1 HEG1 AGER CEP44 E2F6 OR9G4 ZNF155
F3 WDFY3-AS2 CEBPZ NUP58 TYMSOS SRRM5 SFTPB DLGAP5 PHF5A SENP6 ZKSCAN5 PTHLH NPSR1 ZNF559 LIMA1 CDCA8 LOC727983 PRC1 LARP1BP1 INVS DMAC2L SCML2 OR5D16 PRPF39 ATG3
INTS6 MIR99AHG ZNF491 CLK2P1 SMC2 NHLH1 ACSM3 ROM1 HLA-DOB SPIN4 ITGB1 HAUS1 ADGRF4 LOC389831 HBP1 HMGB1 ZNF649 CIP2A ZNF781 RAB3GAP2 AHSA2P RPAP2 HSBP1 PRIMPOL BTF3L4
TPT1P4 C6orf15 KIF18A FLJ13744 SRSF11 THBS1 H2AC6 NUDT12 ADH4 VCAN MYBL1 RRM2 BAZ1A ZNF577 NAP1L1 PELI2 RPL32 ZNF558 CCDC163 RPL22L1 LINC02249 CRNN RNF141 PFDN5 MCM8
ADH5 ZNF572 PTPRZ1 IQGAP3 GJA5 RFX4 ZNF845 CCER2 LEMD1 TIMM29 NR5A1 NUF2 SESN1 CEP70 RAD54B OPN1SW RPS10 LRRC10B SMC4 RAD1 XPO1 ABCC4 THAP12 PIM3 KCNU1
RPL13AP5 TIAL1 HERPUD2 EVA1C HMX1 LINC00115 UNC13D OSGIN1 DEPDC1 ZNF154 HS6ST2 CST7 FOLH1B ZNF292 SPATA22 GPATCH2 LOC440173 LINC00598 FPGT BTBD18 NUSAP1 RPS17 SH2D7 RPL13AP6 FIP1L1
SIRPB1 DEPDC1B NOC3L IFI35 SLC26A10P USP1 PODN RAD51AP1 RNU12-2P ARHGAP18 FBN2 MRO HGD SLFN14 MAGEA9 UBXN4 SHCBP1 POLR2K SCAF8 ZNF137P CCNF LOC642943 ZBTB14 GP6 CNKSR3
LINC01551 SLU7 EML3 BAALC-AS2 ALG11 DCTN4 LOC388849 FMR1 SLC30A1 HDAC9 CIB3 TPT1P9 RRS1 MMS22L MIR100HG C18orf15 UMAD1 ZNF615 C3orf38 TIFA RETNLB GALNT4 CDC25C POLI ROCK1
MBD3L3 LMX1A LOC650157 LOC81691 PRR35 FZD6 MIS18BP1 C20orf203 MGC70870 PTX3 IDNK AFF1 TIMM8B UMPS PCLAF MOSPD1 OR10H3 PREX1 BIRC5 SARNP HOXD13 CENPU SHMT2 KRT76 HES6
PRSS35 MCMDC2 MLLT3 HFM1 RUNX3 CENPK CERCAM RSRC1 APPL2 KRT71 ZIK1 LAPTM4A PDE3B LY6G6D LOC439951 LOC648771 ABT1 MRPL42 CNKSR1 LOC90246 TBC1D27P OR1D5 RPL17 BLOC1S5 CHTF8
PABPC1L ERI1 TAF1A COPB1 SMARCA5 ALX4 METAP2 ATAD5 RSBN1L NUDT4B OR1G1 HSPA4L PLEKHG6 LOC286359 RFX7 ATG10 BCL2L11 ZNF383 SNORA70 ADA2 GABPA ZNF253 HELLS CNIH4 TCL6
KHDC1L ACTR6 ZNF625 MRPL13 CLSPN SLC9B1 PHLPP1 KLF3 FANCD2 OR5K1 DSC1 ZDHHC15 TMEM40 RECK PBK KLK7 GBP3 ZNF440 DDIAS ZNF570 CYYR1 PRR5L SLC9B1P1 CYB5R4 ABCB4
CBR3 TLX2 RPL3L LOC643797 CRADD NUP43 A2ML1 ZNF300 LINC00896 PARP11 ITGB3BP MCCD1 NPY4R PPP2R1B SLC1A2 DNTTIP2 SEPHS1P4 DPY19L4 OR13F1 PRM3 RMI1 HOXC5 COMMD10 ANGPTL1 CLEC2D
SEPTIN14 ZNF707 MAFA POT1 MYADML KIF15 STK17B ARHGAP11A EPHA5 AQP5 MFGE8 LINC01089 PDCD10 KANSL1L CLN5 C18orf54 CCDC66 PTPN12 LIFR NUP54 TTLL7 FOXM1 POLR2M LOC100130987 SRSF1
ZMIZ1 CCNA2 TNFSF10 STEAP4 OR6N2 GGTLC2 TMEM273 ST8SIA4 ESCO1 HIGD2B KRT38 HAUS6 PCDHB5 MARCHF7 CA7 SAMD9 RPL34-DT SPC24 SH2D2A SFXN1 ZNF833P RNF20 MTBP RPS29 RPL26
TMEM256 CCNE2 HYCC1 OMP IKBKB ZNF547 ADORA2B NEK2 GALM PEA15 HS3ST3A1 SCYL3 TRIM59 EVI2A SLC22A14 C16orf78 EPM2A PALMD NCBP1 SLC35D1 CERK DENND6A NET1 MSH2 PEX2
NOTCH2NLA TFDP2 STAM2 RPS27A HEPACAM GLYAT ZNF20 MND1 SEPHS1 ATP6V1G3 SCN8A ELF2 CCDC93 RAD23A QSER1 DMTF1 RPS3A SPATA31C1 FCRL3 MICU2 ZNF177 RPL21P44 RFFL MAML3 ECT2L
TFDP1 ASPM PCMTD2 TET1 TRABD FLJ42393 E2F2 LIPT2 ANKRD10 H6PD ATF1 RPL6 ZNF181 SON DAZ1 ANXA2P3 OR10A5 ERCC6L TERT PROK1 SSX2IP UXT ITPRID2 NBPF1 OR2S2
DDX60 YTHDF2 CENPQ SLC22A23 MDK TFAMP1 FUT9 FOXI3 ALPK1 SNRPG MAD2L1 ZBTB1 PRELID3B ZNF525 CCSER2 FLJ37035 PPP1CB UHRF1 PRIM2 RSL24D1 SLC35F5 COX7B2 LOC728533 CTBP2 MAPKAPK3
PRDM16 ATP6V0A2 MTMR6 ADIPOR2 SASS6 BUB1B DTL PRPF40A MTCL1 FOXN3-AS1 TICRR SLFN13 TAS2R20 AMH ZBED8 HMGN5 NIPSNAP2 RPS5 SYCP2L ZNF638 POC1B ISM2 DDX11 SNHG29 ST8SIA1
HNRNPR MTFR2 NEUROG3 ZNF410 PLAG1 MEX3B RPL39 SETD7 CEP20 PROKR1 HMGB2 TMA7 CCNG1 FANCL LOC100287430 DHFR2 CNR1 RAB12 RPL36 ACSM6 TLK2 WDR12 CYTH1 H3C8 H2AC4
PRICKLE3 SEMA5B ADAM33 DPY19L1 DDX3X KRT17P5 CPT1A TAS2R60 ZNF14 OFD1 SLC27A1 DEPDC7 SEPTIN9 CREBBP ESCO2 ANO7 ZNF682 PTPRCAP CLHC1 CYP4F2 GMCL1 TNIP1 SAG LINC00029 KLHL11
SKA3 NUP107 PRDM10-DT DSCC1 MATR3 NFYB GARIN1A PPP1R15A ZNF334 OPN5 ZNF619 NAA16 H2AC8 PC TOP1P2 ZNF146 SNX13 ZWINT NOX4 MYH13 RGSL1 KRTAP6-2 KRT32 MORC3 LOC100288788
MTMR10 PABIR2 TAAR2 ASAP2 PABIR3 SYNGR4 KCNJ4 EXO1 RIMOC1 CRX VAX2 TPT1 INTU ADAMTS7 RPL10L USH2A TOP2A TPRKB PHC1 CPSF4L PHKB HRH4 ZDHHC19 LPCAT1 RSL24D1P11
GGN TMPRSS11E POC1A DTWD1 CDCA4 SPOCD1 GXYLT1 CRPPA INSIG2 WDHD1 TPRX1 PEX3 KRTAP11-1 ADGRG6 CDK2 TMEM217 RPS13 ARSD DCLRE1C LOC100289060 PHF13 BBS10 THAP10 TNFSF14 SPANXN5
PLCD1 EEF1D UQCRQ SEL1L3 CCDC121 CTNND1 IL36A TROAP RAD51 ZSCAN30 FANCI CCNB1 UGT8 DBF4 NKX3-2 ANP32E PRELID3A WAPL XDH SNX20 ZNF486 DDX52 ZNF606 HASPIN HOXD8
UBQLN1 CENPN OR56B1 TMEM98 FLJ44635 CCDC88B RBM12B NUP155 ENPP3 GPC6 PPP1CC GABPB1 NFASC CDC42EP3 SFR1 CLDN2 RETSAT EXOSC8 PIGA TCFL5 GLB1L2 C8orf76 CDKN2C PUS7 IL4I1
ZNF701 DZIP1L INSM1 CDK1 UGGT2 COA1 CREB5 GCNA LILRP2 MSH6 NCAPH TPX2 GPRC5A PHLDA1 ASB11 LINC02901 TIMM10B CDH16 ASPH OCLN RPL18AP3 PHIP LARP7 PIMREG LTA
RNF135 WFDC13 ZNF763 ZNF367 TNNC1 TMX1 LOC727930 KIF23 ACAD10 ABTB1 CDCA5 RHOJ USP46-DT LBR RPS23 PPM1D MEDAG RUMY4 CDC6 PARGP1 CKAP2 FAM13A NUDT21 SPATA1 ERLEC1
LPAR3 RBIS FAM133B UBR1 SALL3 MCM10 KIF4A C21orf58 MOG PPIL3 E2F8 TRIM24 TRPC1 WASH2P C3orf85 SKA1 ZNF227 BTF3 BRAF RBBP8 HS3ST1 LOC440181 SCGB2A2 FANCF ITGB1BP2
LINC00608 CETN3 POU3F2 FAM53B RPS27L MCL1 DDX59 RAN ANKRD18DP PCDHGB5 VRK1 PLEKHO2 SDCBP ISX DHX15 SPANXN3 ROBO2 CD177 GSAP CCDC150 ZNF322 C9orf152 CDC14C SCLT1 CCNB2
APBA3 KIF13A WDR62 UBOX5 NUDCD1 LTB4R2 SPMIP8 EDN3 SNRPEP4 KIF2C SIT1 SPAG5 H2BC8 EIF2AK3 COA5 TP53 TTLL3 FBXO5 UBXN7 PGLYRP2 C4orf46 CARD8 TRAIP CKS2 TM4SF4
NSMCE4A PXT1 ZBTB33 TBL1XR1 METTL15 SPC25 ROR1 PPP6R3 OR9Q1 HNRNPA1P35 TGM3 ANKRD36BP1 GADD45G TANK STEEP1 CDKN3 UBE2D3 OR6K6 LRRC30 PREX2 TSSK1B CD2AP RTKN2 TASOR2 MELK
PPP2R3C FLJ33534 RPS11 ERCC8 KIAA0586 KPLCE LATS1 GKN2 LTBP1 LIX1L ANP32B CHCHD7 LOC440570 FMO2 POGLUT2 FAS KIF14 C5orf34 CASZ1 TRDMT1 NDC80 BET1L TMEM267 IKBKE NRP1
MCMBP MIR17HG H2AC13 CDK6 KATNA1 PAX1 ASF1B POLG2 DNAJC25-GNG10 SPAG9 SOCS4 TMTC3 RPL7 RGS1 CARHSP1 TARP WDR36 XAB2 KLHL7 RABEP2 HIVEP3 TEDC2 ARFIP1 SPINK8 PILRB
EED TAF10 PRKY CLIC4 GPBP1 FAHD2B CTH RPL13A NEUROG2 LRRCC1 UBE2CP4 ANKRD2 CIITA KNSTRN PMS1 NCKAP1 FIRRM SEC14L3 NSL1 CIAO1 ZBED8L UBTD2 CTNNAL1 NEDD4 IFNAR1
SFRP1 PLAC9 PSEN1 LIN9 HMGN3 MTDH CREBZF S1PR3 TEFM C19orf67 COL9A2 H2AC12 JKAMP NUP62 OPN1MW CREB3L4 CORO1C PMFBP1 THAP2 KLRC1 H3C2 CINP HHIPL2 C1orf226 CDCA2
MEGF10 H2AC17 ARHGEF39 HMGA2 MTRF1 SKA2 GZMM TP53BP2 OR10G9 RCOR1 ZFP62 APPBP2 FBXO43 TSTD2 PLK4 LOC100128922 MXD3 ANAPC10 GRAP LINC01549 MNS1 ANAPC15 PEX10 UBE2C H2AC15
FAM111A DARS1 CILP2 KCNK15 ZNF578

Low expression (470):
VPS35L, PLPP1, KPNA6, TNFAIP2, RABGGTB, NKAPL, USP27X, LMLN, DNAJC27, SLC41A3, EID2B, PRICKLE2, VDAC1, EID1, PIK3R5, PEBP1, RAB22A, SQSTM1, RGS7BP, PI4K2A, KIAA1671, PLEKHB2, LOC642852, CLSTN1, NEBL,
LOC644662, S1PR2, SCN4B, TP53BP1, TPRG1L, AGAP1, NDUFA8, VPS13D, KLC3, MYO9A, TADA2B, SBDSP1, DPP8, TENM3, OSBP2, SCFD1, ATXN7L3, CYB561, ZBTB43, EXD3, EHD3, NAA20, WIPI2, DNAAF10, BECN1,
ABHD2, LOC100286946, LOC728392, ARHGAP35, EPRS1, SLC6A19, TMEM121, LOC401357, RGMB, HAGHL, TGOLN2, ILDR1, PSMD2, ATP6AP2, FADS3, CDKL2, PARP8, SLC67A2, LOC613038, TMEM250, IQCE, YWHAB, PWARSN, RRAGA, DICER1,
PTPRN2, CEP19, LINGO2, PDPK1, CAMTA2, ACAP1, LRRC4, CHRNA7, KIF3A, SNX21, TSC22D3, MESP1, GSTM3, PSMA5, IGSF9B, PACS1, LOC441052, GDAP1, CLN8, ZNF165, BLOC1S3, FAM120B, RAPGEF1, TMEM17, PSMC1,
CENPBD2P, AMER1, ARPC5L, FNDC10, PCOLCE2, CRY2, BACE1, TMEM176B, RIMS2, MYO5A, GUCY1A2, CABP1, B3GAT3, TMEM200A, PLD6, CNTNAP5, MAGI1, ERICH5, ZBTB4, TMEM53, NPPC, RYBP, ICA1, MBLAC1, ENTPD4,
CLASP1, FBXL15, EFHC1, RIMKLA, RIPOR1, SAE1, CCR6, FAIM2, COLGALT2, CTSA, PTPN3, THUMPD3, SLC25A14, LRRC4C, SMIM10L2A, RAB43, PGAM4, VDAC1P1, RAB3IP, KCNA5, SRD5A1, SLC16A7, CELF4, INA, SHC2,
CNRIP1, ZDHHC9, ARL8B, TUB, COPS6, KCNQ1OT1, ACOT4, LYPLA2P1, RPS6KA2, DYNLT2B, DOC2A, BCL3, ATP5IF1, TM7SF2, B3GALT6, SERINC3, PCDHA1, FAM156A, PCDHA5, RIMS3, PIP4P1, PELO, SNX27, NDN, PSMD1,
UBFD1, ANKS1A, SLITRK5, C5orf22, CXCL5, NDUFS6, MOSMO, NKIRAS1, TMEM14A, AP1G1, ARHGEF12, NEBL-AS1, ZDHHC14, BTBD2, LOC100131289, TMEM205, TRIM58, CPNE4, FAM174B, MPC1, ARF5, PPP1R37, SLC61A1, ATP13A2, UBE2Z,
TBC1D13, ZMYM3, DOHH, RAB36, ARL3, ARPC3, ACOT2, KLHL41, NDUFA12, SCN9A, SARM1, ZC3H14, RAB35, RAB2A, MBOAT7, ZBTB7C, SPPL3, MCF2L-AS1, USP9X, C19orf47, IDH3A, VDAC3, MAD1L1, TRIM68, DRC11,
PNMA8A, CAND2, ASAH1, LRRC56, ATP2B3, LOC100133920, PRRT3, ATG9B, GABRA2, FLYWCH1, TAOK3, SIGLEC6, EPOR, TCEAL6, TSPOAP1, BBC3, KIRREL3, WIPF2, IFT22, NME9, STOX2, ARHGEF17, MATN2, STRADB, CCDC106,
ELOVL6, NDUFAB1, LOC100294362, UBE2E2, KNDC1, MECOM, TLE2, CUEDC1, TNRC6C, TMEM268, NDUFA1, PFDN1, SLC39A3, CAMSAP3, NRG2, MYLIP, NDUFAF1, PPME1, LANCL2, TSNAXIP1, MDH1B, RITA1, NCOA1, ARF3, HSPB2,
ABCA5, STS, ANKS1B, GOLGA3, HYOU1, NCOA7, EFNB3, ZNF185, AHSA1, NT5DC3, TRADD, SULT2B1, DSTYK, GPAA1, PTGIS, GHR, EPPK1, POLDIP2, ACSL3, AP4S1, DIRAS3, PEX11B, TPTE2P1, BDH1, C17orf67,
PRKCE, MIPEP, SLIT2, FHIP1B, TRPM3, ATG2A, NKIRAS2, UVRAG, CARD10, DTX3, PITPNM1, SCP2, GNA11, MKNK2, NELL1, DIPK1B, C3orf18, AMACR, WWC2, NDUFB9, NCAM1-AS1, STPG1, MRPS18B, DBNDD2, SUSD4,
CACNG2, RUBCN, DNAJC30, ZNF365, LPIN2, ENTREP2, ING2, FKBP11, ENDOD1, SMIM10L2B, TMEM147, EIF2S2, HDHD3, ARL4C, PPP3R1, ZNF618, LINC01106, WBP11, EIF3CL, PEX39, KLHL3, NCBP2AS2, PPP6R1, EML2, FAM53C,
MORN4, PPM1J, PSMD4, NACC1, HEXIM2, DRC2, LGALS8, RAC1, LOC644172, NUPR2, POLR3H, RCAN2, CADM1, SRSF8, F8A1, SLC30A4, LRFN5, LOC100130746, RAB24, LOC100132261, SLIT1, GRINA, MAFG, RAB11FIP5, MPHOSPH8,
ABLIM1, NCLN, AP3M2, CADPS, NBEAL2, RAB11FIP2, TMEM132E, SLC5A12, C2orf15, YWHAH, PDE4A, SAMD1, TPST2, TBC1D25, NRXN2, BEX4, TCEAL3, COL15A1, CMTM8, MED24, FBXO36, CDIPT, ITPA, CCDC24, RSPH9,
BBS12, TUBA4A, SOCS3, NECTIN3, ADISSP, DYNC2I1, DNAJB12, ABHD14A, ZNF652, RESP18, FOXRED2, RYR3, SLC3A1, MZT2B, PLPP7, TSPAN2, SPTBN1, NRDC, DKFZp434L192, BCAP31, THAP6, RABIF, HCG18, SLC2A13, NEURL1B,
AADAT, DHCR7, KAT14, AMIGO2, C1orf52, LRSAM1, UBE2J2, TSR3, XPO6, MMP23A, LOC100131471, KCNIP1, GARNL3, MLLT1, RYR2, MTERF2, KLHL31, SEZ6L2, SSU72, PAPSS1, TMCC1, MEIG1, LYSMD4, OLFM3, SLC22A15,
CTNNA2, EFR3B, BRD3, BLCAP, TMEM59L, MADD, ERG28, CAMK1G, PIK3R1, PLPPR3, R3HCC1, PIP4K2C, PHKG2, ATP6V1D, PIM2, PAXIP1-DT, PHPT1, HAGH, UQCR10, RALGPS2
